Organism: Homo sapiens
Source: Harmonizome dataset Kinase Library Serine Threonine Kinome Atlas
Set type: kinase
Association: substrate-kinase associations from high-thorughput phosphoproteomics data
Measurement: protein phosphorylation by PSPA

Genes (100):
- SLBP (stem-loop histone mRNA binding protein)
- N4BP3 (NEDD4 binding protein 3)
- CHAMP1 (chromosome alignment maintaining phosphoprotein 1)
- SEMA6B (semaphorin 6B)
- NAB2 (NGFI-A binding protein 2)
- TPRN (taperin)
- COL4A2 (collagen type IV alpha 2 chain)
- ATG2A (autophagy related 2A)
- MICAL3 (microtubule associated monooxygenase, calponin and LIM domain containing 3)
- E2F1 (E2F transcription factor 1)
- MPRIP (myosin phosphatase Rho interacting protein)
- MYRF (myelin regulatory factor)
- SOX15 (SRY-box transcription factor 15)
- SOX18 (SRY-box transcription factor 18)
- CBARP (CACN subunit beta associated regulatory protein)
- REPS2 (RALBP1 associated Eps domain containing 2)
- PKMYT1 (protein kinase, membrane associated tyrosine/threonine 1)
- CCDC61 (coiled-coil domain containing 61)
- IQCE (IQ motif containing E)
- PPP1R18 (protein phosphatase 1 regulatory subunit 18)
- ATXN2 (ataxin 2)
- SYNPO2L (synaptopodin 2 like)
- NCF1 (neutrophil cytosolic factor 1)
- IRAK1 (interleukin 1 receptor associated kinase 1)
- LRFN4 (leucine rich repeat and fibronectin type III domain containing 4)
- BCL9L (BCL9 like)
- GPHN (gephyrin)
- MLANA (melan-A)
- STAC2 (SH3 and cysteine rich domain 2)
- SRP72 (signal recognition particle 72)
- CEP89 (centrosomal protein 89)
- SHROOM2 (shroom family member 2)
- ADRB1 (adrenoceptor beta 1)
- GTF2I (general transcription factor IIi)
- SEMA4C (semaphorin 4C)
- MRTFA (myocardin related transcription factor A)
- TXNRD3 (thioredoxin reductase 3)
- MYO18B (myosin XVIIIB)
- PACSIN3 (protein kinase C and casein kinase substrate in neurons 3)
- NPHP4 (nephrocystin 4)
- ARHGAP9 (Rho GTPase activating protein 9)
- ARHGAP4 (Rho GTPase activating protein 4)
- DTX1 (deltex E3 ubiquitin ligase 1)
- BRSK1 (BR serine/threonine kinase 1)
- PLEKHA4 (pleckstrin homology domain containing A4)
- ZNF777 (zinc finger protein 777)
- FLJ22184
- CABYR (calcium binding tyrosine phosphorylation regulated)
- PHLDB1 (pleckstrin homology like domain family B member 1)
- MRTFB (myocardin related transcription factor B)
- RAD9A (RAD9 checkpoint clamp component A)
- AGGF1 (angiogenic factor with G-patch and FHA domains 1)
- ZFPM1 (zinc finger protein, FOG family member 1)
- NUP210 (nucleoporin 210)
- CCDC74B (coiled-coil domain containing 74B)
- POM121 (POM121 transmembrane nucleoporin)
- SRCAP (Snf2 related CREBBP activator protein)
- MAP3K11 (mitogen-activated protein kinase kinase kinase 11)
- ZC3H18 (zinc finger CCCH-type containing 18)
- MORC2 (MORC family CW-type zinc finger 2)
- CCSAP (centriole, cilia and spindle associated protein)
- SRA1 (steroid receptor RNA activator 1)
- SKI (SKI proto-oncogene)
- SNW1 (SNW domain containing 1)
- MAP1A (microtubule associated protein 1A)
- MAP1S (microtubule associated protein 1S)
- PPP1R13L (protein phosphatase 1 regulatory subunit 13 like)
- NOTCH3 (notch receptor 3)
- NHSL3 (NHS like 3)
- FANCG (FA complementation group G)
- MTX1 (metaxin 1)
- ZNF513 (zinc finger protein 513)
- RASL11A (RAS like family 11 member A)
- MAP2 (microtubule associated protein 2)
- LSR (lipolysis stimulated lipoprotein receptor)
- BAG3 (BAG cochaperone 3)
- BTBD10 (BTB domain containing 10)
- MAST3 (microtubule associated serine/threonine kinase 3)
- RPP25 (ribonuclease P/MRP subunit p25)
- RAVER1 (ribonucleoprotein, PTB binding 1)
- RPS6KA4 (ribosomal protein S6 kinase A4)
- PPP2R3A (protein phosphatase 2 regulatory subunit B''alpha)
- TJP1 (tight junction protein 1)
- TSC22D4 (TSC22 domain family member 4)
- WASF2 (WASP family member 2)
- KDM6B (lysine demethylase 6B)
- DEAF1 (DEAF1 transcription factor)
- NOCT (nocturnin)
- METTL14 (methyltransferase 14, N6-adenosine-methyltransferase non-catalytic subunit)
- FAM53C (family with sequence similarity 53 member C)
- TNRC18 (trinucleotide repeat containing 18)
- CCDC74A (coiled-coil domain containing 74A)
- PIK3R2 (phosphoinositide-3-kinase regulatory subunit 2)
- MYCL (MYCL proto-oncogene, bHLH transcription factor)
- TTC31 (tetratricopeptide repeat domain 31)
- DIDO1 (death inducer-obliterator 1)
- PPP1R37 (protein phosphatase 1 regulatory subunit 37)
- INPP5J (inositol polyphosphate-5-phosphatase J)
- COL12A1 (collagen type XII alpha 1 chain)
- TTN (titin)

Set: CDK7
cyclin-dependent kinase 7. The protein encoded by this gene is a member of the cyclin-dependent protein kinase (CDK) family. CDK family members are highly similar to the gene products of Saccharomyces cerevisiae cdc28, and Schizosaccharomyces pombe cdc2, and are known to be important regulators of cell cycle progression. This protein forms a trimeric complex with cyclin H and MAT1, which functions as a Cdk-activating kinase (CAK). It is an essential component of the transcription factor TFIIH, that is involved in transcription initiation and DNA repair. This protein is thought to serve as a direct link between the regulation of transcription and the cell cycle. [provided by RefSeq, Jul 2008] (NCBI Entrez Gene Database, 1022)
